immunodeficiency 32B
Rattus norvegicus, Rat Genome Database disease ontology annotations

A monocyte, dendritic cell, and NK cell deficiency characterized by defects in monocyte, dendritic cell, and natural killer (NK) cell development or function resulting recurrent infections particularly viral nfections that has material basis in homozygous or compound heterozygous mutation in the IRF8 gene on chromosome 16q24.1.

Identifier: DOID:0111985
Synonyms: IMD32B; IMMUNODEFICIENCY 32B, MONOCYTE AND DENDRITIC CELL DEFICIENCY, AUTOSOMAL RECESSIVE; IRF8 DEFICIENCY, AUTOSOMAL RECESSIVE; monocyte and dendritic cell deficiency, autosomal recessive
Parent terms: is a autosomal recessive disease; is a monocyte, dendritic cell, and NK cell deficiency; is a leukocyte disease
Evidence codes: ISO sequence orthology

Genes annotated directly (1):
- Irf8 (interferon regulatory factor 8): ISO from OMIM; ISO from ClinVar PMID:16199547
